Organism: Xenopus tropicalis
Source: Alliance of Genome Resources disease annotations
Evidence codes: IEA electronic annotation

Associated genes (1):
- adamtsl2 (ADAMTS like 2): implicated via orthology, IEA based on ADAMTSL2 (Hsa), Adamtsl2 (Mmu)

Disease: geleophysic dysplasia 1
A geleophysic dysplasia that has material basis in homozygous or compound heterozygous mutation in the ADAMTSL2 gene on chromosome 9q34.2.
Identifier: DOID:0111725
Synonyms: ADAMTSL2-RELATED CONDITION; GPHYSD1; Musladin-Lueke syndrome
Parent terms: is a autosomal recessive disease; is a geleophysic dysplasia
